mantle zone of VPrP
Mus musculus, Enrichr library Allen Brain Atlas

Set type: genes expressed above or below the brain average in a brain structure
Resource: http://www.brain-map.org/

Up-regulated or higher (301):
Tox3, Nr0b1, Xkr7, Efna1, MGC50722, Sbsn, Nvl, Kcnj4, Phf21b, Zfp366, Sptlc1, Tbr1, Evi2b, Gnb4, Farp1, Arhgef7, Robo2, Tmem40, Fam163b, Lipg, Bnc1, Hs3st1, Adora2a, Trps1, Plbd1,
Kif18a, Lmo7, Gadl1, Npepl1, Lhfpl1, Siglecg, Pawr, Itgav, Tmem120b, Dolpp1, Ccn3, Slpi, Zbed3, Pdzrn3, Nav1, Ap3s1, Fyb2, Cnga1, Pde8b, Rps6ka5, Cdhr1, Dhrs3, Gpr83, Negr1, Fbxl6,
Frzb, Saa1, Tfec, Prkcq, Egr4, Trim50, Actl6b, Ilkap, Gsg1l, Ascc2, Ptn, Slc17a4, Arid1b, Il12a, B3gnt2, Oxtr, Gpr88, Hip1, Htr2a, Gipc1, E2f3, Rasgrp2, Nup43, Tiam1, Col6a6,
Lingo3, Fut2, Gmeb1, Smc1b, Gprin3, Pknox2, Pid1, Rgs14, Anapc13, Gtf2h3, Melk, Bmp4, Atoh8, Epha3, Drd1, Chrnd, Arhgdia, Egln2, Pde6b, Dnajb11, Zfp697, Ngef, Lrrk2, Serpina9, Fam3c,
Clec7a, Il1rl2, Hs3st2, Tnfrsf8, Lime1, Csrnp2, Slc39a11, Nanos2, Gadd45g, Dock3, Mas1, Qtrt1, Tyrobp, Clip4, Ppp1r3c, Kng1, Tomm6, Phactr1, Dkk2, Rab43, Poc1a, Fsd2, Kctd11, C5ORF52, Dach1,
Cmpk1, Podnl1, ZNF446, Scgb3a2, Alkbh2, St14, Nlk, Rrad, Bbip1, Disc1, Fbf1, Lonrf3, Kcnk2, Drd2, Bcl7c, Snx18, Fbxo45, Med31, Nsun5, Zfp410, Zhx1, Abca8b, Epha10, Zfp346, Strc,
Vps4a, Plxnd1, Pcsk9, Nrtn, Ttc22, Polr2k, Alkbh8, Rgs9, Ptpn6, Spats1, Arpp21, Cckbr, Filip1, Kcnh5, Chmp1b, Tmem35a, Rasd2, Pex5, Adamts8, Glod5, Fjx1, R3hdm1, Stx1a, Otof, Rarb,
Dab2ip, Cdc42se2, Lrrc57, Mxd4, Klk5, Ikbkb, Slc25a22, Myo9b, Usp16, Nmt2, Pnrc1, Pgbd1, Pde4b, Apob, Rasgef1c, Ppp4r1, Crtc2, Mep1a, Eipr1, Acy1, Ffar2, Dkkl1, Galk2, Rprm, Selplg,
Commd10, Lingo2, Arf3, Kcnk13, Nagk, Tafa2, Fis1, Otud6a, Shpk, Fgd2, Septin5, Ppp1r2, Dda1, Cry2, Nudt1, MORC2, Grem2, Ppfibp1, Rsrc1, Pcif1, Lsm14b, Txndc15, Tff3, Zfp830, Ccn2,
Zbtb34, Tomm70a, Abhd16a, Gask1a, Gnb5, Xrcc6, Slc22a1, Runx3, Rnpepl1, Tmtc1, Tacr1, Adora2b, Ptprg, Actr2, Ern2, Dgkb, SLC22A24, Rab3b, Gnal, Cd19, Zfand5, Prkci, Cyld, Mical1, Nab1,
Dab1, Npbwr1, Spata13, Cenpt, Erc2, C12ORF71, Cd28, Fbxo34, Mn1, Sdk1, C10ORF90, Carm1, C11ORF97, Catsperb, Ivns1abp, Entpd1, Crhr2, Ust, Hmgcr, LOC102723545, C12ORF66, UGT2B10, Cimap1d, Epha7, Scube1,
Has2, Fem1a, Lancl2, Samd4b, Slc35a4, Ndst4, Trim9, Slc68a1, Casp3, Pde7b, B3galt2, Cntn5, Stk26, Pdgfa, INS, Speg, Slc9a9, Prkar2b, Elk3, Syt12, Klk9, Fam110c, Ccne1, Ppp1r7, Cabp2,
Fras1

Down-regulated or lower (300):
Aatk, Acadl, Acbd3, Adam30, Adcy4, Adgrv1, Adipor2, Ahnak, Aicda, Aifm3, Ak4, Akap12, Aldoc, Ambn, Amigo2, Amy2b, Ankrd24, Ankrd55, Anxa4, Anxa5, Arhgap12, Atp11a, Atp13a4, Atp7a, Atp7b,
Avp, Bcam, Bend6, Btd, C12ORF65, C14ORF93, C16ORF13, C16ORF54, C16ORF58, C1ORF228, C1ql2, C21ORF62, C3ORF20, Calb2, Capn2, Caprin2, Casp9, Cbln4, Ccdc120, Ccdc18, Ccdc61, Ccl17, Cd151, Cd63, Cd83,
Cdhr4, Cdr2l, Cebpg, Ces4a, Cfh, Cgn, Clcn5, Cldn4, Clec14a, Cmtm8, Col15a1, Col4a5, Col4a6, Cp, Cpt1a, Cpxm1, Crebl2, Crlf2, Crygn, Csf1, CSHL1, Cstb, Gip, Ctif, Cxcl5,
Cxxc4, CYP2J2, Ddx55, Dennd1b, Dio1, Dkk4, Dlec1, Dscam, Dsg3, Dydc2, Ebf2, Eci1, Edil3, Efemp2, Emb, Endog, Ephb3, Fabp12, Fam149a, Fam163a, Fam174a, Fancc, Fbxl13, Fchsd2, Fuz,
Fzd6, Galm, Gba1, Get1, Gfral, Gjb6, Gkap1, Glra1, Glrx5, Gnrhr, Gpc4, Gpld1, Gucy2c, Gys2, Hccs, Hcrtr1, Higd1a, Hjurp, Hjv, Hopx, Hycc2, Icmt, Il22ra1, Iqsec1, Itga2,
Itga8, Itgb3bp, Itih3, Kcng4, Kcnj8, Kctd5, Kctd8, Klf7, Kndc1, Kntc1, Krt81, Krtdap, Laptm4a, Lcn9, Lgals3bp, Lgi4, Lhx5, Lmf1, Lrig1, Lrrc3c, Lrrc8c, Lsamp, Lztfl1, Mael, Manba,
Mapk15, Ebf3, Marchf8, Mavs, Mc3r, Mcm8, Mettl15, Mid1, Mkrn2, Mrps11, Mrps15, Msto1, Mthfd1, Mtm1, Mtss1, Mxra8, Nbas, Nbeal2, Ndufa1, Ndufc1, Nfyc, Nid1, Nkain4, Nova1, Nrbp1,
Nsmaf, Ntn4, Odf4, Optn, Or1m1, Or51e1, Or51s1, Orc3, P2rx5, Palb2, Pals1, Pals2, Pank2, Pappa2, Paqr8, Parva, Pcyt1a, Phactr4, Phldb2, Pigt, Pilra, Pkn3, Pla2g12a, Pla2g7, Plcb4,
Plcd1, Pld5, Plg, Plin3, Plod1, Ppm1n, Prdx1, Prkaa1, Prkca, Prkn, Prkra, Prlr, Prom2, Prpsap2, Prr5l, Ptger1, Tns1, Rassf8, Rbl2, Ret, Rhof, Rimklb, Rassf4, Rnh1, Rps17,
Rttn, Rwdd2a, Sec24b, Selenop, Sema3d, Sema4g, Serpinb7, Serpinf1, Sgpp2, Slc16a3, Slc18a2, Slc1a6, Slc1a7, Slc25a13, Slc25a15, Slc25a34, Slc4a8, Slc4a9, Slc6a11, Smarcd2, Smc6, Smoc1, Sncg, Sntb1, Sox17,
Spag4, Spag8, Sparc, Spast, Spopl, Ssbp1, Stat3, Steap2, Stk36, Sun3, Svopl, Syt4, Sytl3, Taf9b, TAS2R13, TAZ, Tead1, Tektl1, Them4, Thsd4, Tie1, Tjp3, Tm9sf4, Tmem145, Tmem239,
Tmem41a, Tnfsf13b, Tpcn2, Tpra1, Trmu, Tsc22d3, Tspan4, Tspan6, Tspan8, Ttc38, Ttc4, Ube2u, Uggt2, Usp40, Usp42, Vamp1, Vat1l, Wnt2b, Wnt4, Wnt6, Zbtb49, Zdhhc19, ZNF559-ZNF177, ZNF566, Zpbp
